# SRP-dependent cotranslational protein targeting to membrane

Organism: Homo sapiens
Source: Harmonizome dataset Reactome Pathways 2014
Set type: pathway

The targeting of proteins to a membrane that occurs during translation and is dependent upon two key components, the signal-recognition particle (SRP) and the SRP receptor. SRP is a cytosolic particle that transiently binds to the endoplasmic reticulum (ER) signal sequence in a nascent protein, to the large ribosomal unit, and to the SRP receptor in the ER membrane. (Gene Ontology, GO_0006614)

Genes (107):
- DDOST (dolichyl-diphosphooligosaccharide--protein glycosyltransferase non-catalytic subunit)
- FAU (FAU ubiquitin like and ribosomal protein S30 fusion)
- RPL10 (ribosomal protein L10)
- RPL10A (ribosomal protein L10a)
- RPL11 (ribosomal protein L11)
- RPL12 (ribosomal protein L12)
- RPL13 (ribosomal protein L13)
- RPL13A (ribosomal protein L13a)
- RPL14 (ribosomal protein L14)
- RPL15 (ribosomal protein L15)
- RPL17 (ribosomal protein L17)
- RPL18 (ribosomal protein L18)
- RPL18A (ribosomal protein L18a)
- RPL19 (ribosomal protein L19)
- RPL21 (ribosomal protein L21)
- RPL22 (ribosomal protein L22)
- RPL23 (ribosomal protein L23)
- RPL23A (ribosomal protein L23a)
- RPL24 (ribosomal protein L24)
- RPL26 (ribosomal protein L26)
- RPL26L1 (ribosomal protein L26 like 1)
- RPL27 (ribosomal protein L27)
- RPL27A (ribosomal protein L27a)
- RPL28 (ribosomal protein L28)
- RPL29 (ribosomal protein L29)
- RPL3 (ribosomal protein L3)
- RPL30 (ribosomal protein L30)
- RPL31 (ribosomal protein L31)
- RPL32 (ribosomal protein L32)
- RPL34 (ribosomal protein L34)
- RPL35 (ribosomal protein L35)
- RPL35A (ribosomal protein L35a)
- RPL36 (ribosomal protein L36)
- RPL36A (ribosomal protein L36a)
- RPL37 (ribosomal protein L37)
- RPL37A (ribosomal protein L37a)
- RPL38 (ribosomal protein L38)
- RPL39 (ribosomal protein L39)
- RPL3L (ribosomal protein L3 like)
- RPL4 (ribosomal protein L4)
- RPL41 (ribosomal protein L41)
- RPL5 (ribosomal protein L5)
- RPL6 (ribosomal protein L6)
- RPL7 (ribosomal protein L7)
- RPL7A (ribosomal protein L7a)
- RPL8 (ribosomal protein L8)
- RPL9 (ribosomal protein L9)
- RPLP0 (ribosomal protein lateral stalk subunit P0)
- RPLP1 (ribosomal protein lateral stalk subunit P1)
- RPLP2 (ribosomal protein lateral stalk subunit P2)
- RPN1 (ribophorin I)
- RPN2 (ribophorin II)
- RPS10 (ribosomal protein S10)
- RPS11 (ribosomal protein S11)
- RPS12 (ribosomal protein S12)
- RPS13 (ribosomal protein S13)
- RPS14 (ribosomal protein S14)
- RPS15 (ribosomal protein S15)
- RPS15A (ribosomal protein S15a)
- RPS16 (ribosomal protein S16)
- RPS17 (ribosomal protein S17)
- RPS18 (ribosomal protein S18)
- RPS19 (ribosomal protein S19)
- RPS2 (ribosomal protein S2)
- RPS20 (ribosomal protein S20)
- RPS21 (ribosomal protein S21)
- RPS23 (ribosomal protein S23)
- RPS24 (ribosomal protein S24)
- RPS25 (ribosomal protein S25)
- RPS26 (ribosomal protein S26)
- RPS27 (ribosomal protein S27)
- RPS27A (ribosomal protein S27a)
- RPS28 (ribosomal protein S28)
- RPS29 (ribosomal protein S29)
- RPS3 (ribosomal protein S3)
- RPS3A (ribosomal protein S3A)
- RPS4X (ribosomal protein S4 X-linked)
- RPS4Y1 (ribosomal protein S4 Y-linked 1)
- RPS5 (ribosomal protein S5)
- RPS6 (ribosomal protein S6)
- RPS7 (ribosomal protein S7)
- RPS8 (ribosomal protein S8)
- RPS9 (ribosomal protein S9)
- RPSA (ribosomal protein SA)
- SEC11A (SEC11 homolog A, signal peptidase complex subunit)
- SEC11C (SEC11 homolog C, signal peptidase complex subunit)
- SEC61A1 (SEC61 translocon subunit alpha 1)
- SEC61A2 (SEC61 translocon subunit alpha 2)
- SEC61B (SEC61 translocon subunit beta)
- SEC61G (SEC61 translocon subunit gamma)
- SPCS1 (signal peptidase complex subunit 1)
- SPCS2 (signal peptidase complex subunit 2)
- SPCS3 (signal peptidase complex subunit 3)
- SRP14 (signal recognition particle 14)
- SRP19 (signal recognition particle 19)
- SRP54 (signal recognition particle 54)
- SRP68 (signal recognition particle 68)
- SRP72 (signal recognition particle 72)
- SRP9 (signal recognition particle 9)
- SRPRA (SRP receptor subunit alpha)
- SRPRB (SRP receptor subunit beta)
- SSR1 (signal sequence receptor subunit 1)
- SSR2 (signal sequence receptor subunit 2)
- SSR3 (signal sequence receptor subunit 3)
- SSR4 (signal sequence receptor subunit 4)
- TRAM1 (translocation associated membrane protein 1)
- UBA52 (ubiquitin A-52 residue ribosomal protein fusion product 1)

Link: http://www.reactome.org/PathwayBrowser/#/R-HSA-1799339
